# neurotransmitter receptor activity (GO:0030594)

Organism: Homo sapiens
Source: miEAA, GO Annotations indirect mature

microRNAs (301):
hsa-miR-3156-3p, hsa-miR-4311, hsa-miR-1238-5p, hsa-miR-6088, hsa-miR-5582-3p, hsa-miR-424-3p, hsa-miR-4446-5p, hsa-miR-4448, hsa-miR-6739-5p, hsa-miR-6124, hsa-let-7a-2-3p, hsa-miR-4768-5p, hsa-miR-9500, hsa-miR-1290, hsa-miR-4443, hsa-miR-1246, hsa-miR-610, hsa-miR-4438, hsa-miR-23c, hsa-miR-6733-5p, hsa-miR-26b-5p, hsa-miR-7705, hsa-miR-490-5p, hsa-miR-6761-5p, hsa-miR-1249-5p,
hsa-miR-7977, hsa-miR-100-3p, hsa-miR-4533, hsa-miR-3118, hsa-miR-4703-3p, hsa-miR-6873-5p, hsa-miR-6875-3p, hsa-miR-183-3p, hsa-miR-6758-5p, hsa-miR-4658, hsa-miR-6767-3p, hsa-miR-302f, hsa-miR-4659a-3p, hsa-miR-181b-3p, hsa-miR-6864-3p, hsa-miR-5683, hsa-miR-3622a-5p, hsa-miR-6802-3p, hsa-miR-374b-5p, hsa-miR-943, hsa-miR-1273h-3p, hsa-miR-6823-5p, hsa-miR-4520-2-3p, hsa-miR-3202, hsa-miR-653-3p,
hsa-miR-6734-3p, hsa-miR-532-3p, hsa-miR-4691-5p, hsa-miR-548h-3p, hsa-miR-3678-3p, hsa-miR-130b-5p, hsa-miR-3616-5p, hsa-miR-497-3p, hsa-miR-6760-3p, hsa-miR-6784-3p, hsa-miR-219b-3p, hsa-miR-548bb-3p, hsa-miR-4722-5p, hsa-miR-1247-5p, hsa-miR-4639-3p, hsa-miR-1260b, hsa-miR-3920, hsa-miR-552-5p, hsa-miR-330-3p, hsa-miR-338-3p, hsa-miR-6852-3p, hsa-miR-4670-3p, hsa-miR-3163, hsa-miR-6887-3p, hsa-miR-3940-3p,
hsa-miR-885-3p, hsa-miR-411-5p, hsa-miR-8059, hsa-miR-1208, hsa-miR-134-5p, hsa-miR-22-3p, hsa-miR-211-5p, hsa-miR-3121-3p, hsa-miR-6876-5p, hsa-miR-892a, hsa-miR-8063, hsa-miR-6832-3p, hsa-miR-4529-3p, hsa-miR-182-5p, hsa-miR-4518, hsa-miR-510-5p, hsa-miR-3148, hsa-miR-4420, hsa-miR-876-5p, hsa-miR-3926, hsa-miR-129-5p, hsa-miR-6893-5p, hsa-miR-24-3p, hsa-miR-4423-3p, hsa-miR-665,
hsa-miR-125b-5p, hsa-miR-4471, hsa-miR-873-3p, hsa-miR-4691-3p, hsa-miR-6873-3p, hsa-miR-223-5p, hsa-miR-552-3p, hsa-miR-1251-3p, hsa-miR-2355-3p, hsa-miR-4329, hsa-miR-940, hsa-miR-26a-1-3p, hsa-miR-548z, hsa-miR-3153, hsa-miR-6808-5p, hsa-miR-4303, hsa-miR-6715b-5p, hsa-miR-96-5p, hsa-miR-6127, hsa-miR-3126-5p, hsa-miR-2682-5p, hsa-miR-124-3p, hsa-miR-4783-3p, hsa-miR-4753-3p, hsa-miR-6749-3p,
hsa-miR-6506-5p, hsa-miR-9-5p, hsa-miR-192-5p, hsa-miR-4667-3p, hsa-miR-6894-5p, hsa-miR-1178-3p, hsa-miR-335-5p, hsa-miR-6515-3p, hsa-miR-524-5p, hsa-miR-548s, hsa-miR-204-5p, hsa-miR-2467-3p, hsa-miR-4659b-3p, hsa-miR-511-3p, hsa-miR-5011-3p, hsa-miR-4699-3p, hsa-miR-548x-3p, hsa-miR-4257, hsa-miR-203a-3p, hsa-miR-6129, hsa-miR-1470, hsa-miR-3646, hsa-miR-1910-3p, hsa-miR-4662a-5p, hsa-miR-23b-3p,
hsa-miR-5089-5p, hsa-miR-4268, hsa-miR-6777-3p, hsa-miR-5589-5p, hsa-miR-98-5p, hsa-miR-7850-5p, hsa-miR-3167, hsa-miR-1250-3p, hsa-miR-6818-5p, hsa-miR-766-5p, hsa-miR-6867-5p, hsa-miR-4707-3p, hsa-miR-136-5p, hsa-miR-3612, hsa-miR-1266-5p, hsa-miR-99a-5p, hsa-miR-31-3p, hsa-miR-6077, hsa-miR-4510, hsa-miR-6797-5p, hsa-miR-6833-3p, hsa-miR-548aj-3p, hsa-miR-4524b-3p, hsa-miR-4469, hsa-miR-26a-2-3p,
hsa-miR-7150, hsa-miR-432-3p, hsa-miR-5003-3p, hsa-miR-3667-3p, hsa-miR-548am-3p, hsa-miR-548ah-3p, hsa-miR-449c-5p, hsa-miR-324-5p, hsa-miR-8065, hsa-miR-4698, hsa-miR-4770, hsa-miR-1247-3p, hsa-miR-377-5p, hsa-miR-382-3p, hsa-miR-6862-3p, hsa-miR-3190-3p, hsa-miR-5004-5p, hsa-miR-619-5p, hsa-miR-4666b, hsa-miR-4731-5p, hsa-miR-188-3p, hsa-miR-4452, hsa-miR-4710, hsa-miR-6856-5p, hsa-miR-3672,
hsa-miR-573, hsa-miR-4301, hsa-miR-7154-3p, hsa-miR-7151-3p, hsa-miR-6086, hsa-miR-6875-5p, hsa-miR-29a-5p, hsa-miR-298, hsa-miR-4470, hsa-miR-520d-5p, hsa-miR-574-5p, hsa-miR-374a-3p, hsa-miR-335-3p, hsa-miR-103a-3p, hsa-miR-6772-3p, hsa-miR-4726-3p, hsa-miR-4790-3p, hsa-miR-4307, hsa-miR-7845-5p, hsa-miR-6130, hsa-miR-3651, hsa-miR-1236-3p, hsa-miR-6798-3p, hsa-miR-5010-3p, hsa-miR-6750-5p,
hsa-miR-6820-3p, hsa-miR-500a-5p, hsa-miR-6511a-5p, hsa-miR-4758-5p, hsa-miR-6834-5p, hsa-miR-6515-5p, hsa-miR-3934-3p, hsa-miR-676-3p, hsa-miR-1271-5p, hsa-miR-5681a, hsa-miR-6885-3p, hsa-miR-4482-3p, hsa-miR-650, hsa-miR-5197-5p, hsa-miR-153-5p, hsa-miR-5584-5p, hsa-miR-6817-3p, hsa-miR-1295b-3p, hsa-miR-3679-3p, hsa-miR-3134, hsa-miR-3909, hsa-miR-765, hsa-miR-374a-5p, hsa-miR-143-3p, hsa-miR-6731-3p,
hsa-miR-7515, hsa-miR-4476, hsa-miR-5697, hsa-miR-4251, hsa-miR-8068, hsa-miR-627-3p, hsa-miR-323a-3p, hsa-miR-548d-3p, hsa-miR-130a-5p, hsa-miR-4284, hsa-miR-5586-3p, hsa-miR-34b-5p, hsa-miR-548aq-3p, hsa-miR-6792-3p, hsa-miR-107, hsa-miR-196b-5p, hsa-miR-548ac, hsa-miR-671-5p, hsa-miR-3140-5p, hsa-miR-1260a, hsa-miR-7855-5p, hsa-miR-4685-3p, hsa-miR-23a-3p, hsa-miR-302c-5p, hsa-miR-3164,
hsa-miR-6133, hsa-let-7g-3p, hsa-miR-7159-3p, hsa-miR-548ae-3p, hsa-miR-4520-3p, hsa-miR-580-3p, hsa-miR-3659, hsa-miR-1827, hsa-miR-8081, hsa-miR-3177-5p, hsa-miR-135a-5p, hsa-miR-147a, hsa-miR-4269, hsa-miR-6790-5p, hsa-miR-5580-3p, hsa-miR-548j-3p, hsa-miR-7110-3p, hsa-miR-4778-3p, hsa-miR-4768-3p, hsa-miR-1224-3p, hsa-miR-4649-3p, hsa-miR-181b-2-3p, hsa-miR-6807-5p, hsa-miR-6822-5p, hsa-miR-4287,
hsa-miR-7-5p
